Disease: hyperinsulinism-hyperammonemia syndrome
Species: Homo sapiens
Database: GenCC gene-disease validity submissions
Identifier: MONDO:0011717

Genes (1):
- GLUD1 (glutamate dehydrogenase 1): definitive (autosomal dominant, ClinGen) PMID:8299344 PMID:9571255; strong (autosomal dominant, Labcorp Genetics (formerly Invitae)) PMID:9571255 PMID:9843361; supportive (autosomal dominant, Orphanet) PMID:9571255 PMID:20936362; definitive (autosomal dominant, G2P) PMID:9571255 PMID:10636977; 1 more
